Mesothelial cell, Lung
Homo sapiens, CellMarker 2.0

Cell Ontology: CL:0000077
Papers: The differential expression of N-cadherin and E-cadherin distinguishes pleural mesotheliomas from lung adenocarcinomas. Human pathology 1995 (PMID 8522310)
Tissue: Lung
Condition: normal

Marker genes (1):
- N-cadherin: experiment (PMID 8522310)
